Organism: Homo sapiens
Source: Harmonizome dataset InterPro Predicted Protein Domain Annotations
Set type: protein domain
Association: protein-protein domain associations by sequence similarity to domain signatures
Measurement: association by computational motif search

Genes (16):
- AIP (AHR interacting HSP90 co-chaperone)
- AIPL1 (AIP like 1 HSP90 co-chaperone)
- FKBP10 (FKBP prolyl isomerase 10)
- FKBP11 (FKBP prolyl isomerase 11)
- FKBP14 (FKBP prolyl isomerase 14)
- FKBP15 (FKBP prolyl isomerase family member 15)
- FKBP1A (FKBP prolyl isomerase 1A)
- FKBP1B (FKBP prolyl isomerase 1B)
- FKBP2 (FKBP prolyl isomerase 2)
- FKBP3 (FKBP prolyl isomerase 3)
- FKBP4 (FKBP prolyl isomerase 4)
- FKBP5 (FKBP prolyl isomerase 5)
- FKBP6 (FKBP prolyl isomerase family member 6 (inactive))
- FKBP7 (FKBP prolyl isomerase 7)
- FKBP8 (FKBP prolyl isomerase 8)
- FKBP9 (FKBP prolyl isomerase 9)

Set: Peptidyl-prolyl cis-trans isomerase, FKBP-type, domain
Link: https://www.ebi.ac.uk/interpro/entry/IPR001179
